regulation of pro-B cell differentiation (GO:2000973)
Homo sapiens, miEAA, GO Annotations indirect mature

microRNAs (113):
- hsa-miR-1273h-5p
- hsa-miR-15a-5p
- hsa-miR-4673
- hsa-miR-6086
- hsa-miR-4726-5p
- hsa-miR-4284
- hsa-miR-5582-5p
- hsa-miR-379-3p
- hsa-miR-136-5p
- hsa-miR-4436b-5p
- hsa-miR-6715b-5p
- hsa-miR-15b-5p
- hsa-miR-6516-5p
- hsa-miR-23c
- hsa-miR-455-3p
- hsa-miR-6807-5p
- hsa-miR-4640-5p
- hsa-miR-92b-3p
- hsa-miR-4668-5p
- hsa-miR-4719
- hsa-miR-6847-5p
- hsa-miR-216a-3p
- hsa-miR-489-3p
- hsa-miR-377-5p
- hsa-miR-195-5p
- hsa-miR-3942-5p
- hsa-miR-5687
- hsa-miR-367-3p
- hsa-miR-186-5p
- hsa-miR-1972
- hsa-miR-128-3p
- hsa-miR-3942-3p
- hsa-miR-3928-3p
- hsa-miR-18a-3p
- hsa-miR-3612
- hsa-miR-3689c
- hsa-miR-627-3p
- hsa-miR-203b-3p
- hsa-miR-302f
- hsa-miR-6779-5p
- hsa-miR-6499-3p
- hsa-miR-658
- hsa-miR-23b-3p
- hsa-let-7a-5p
- hsa-miR-1910-3p
- hsa-miR-508-5p
- hsa-miR-548u
- hsa-miR-7161-5p
- hsa-miR-23a-3p
- hsa-miR-1323
- hsa-miR-940
- hsa-miR-205-3p
- hsa-miR-4645-5p
- hsa-miR-511-3p
- hsa-miR-219b-3p
- hsa-miR-363-3p
- hsa-miR-548o-3p
- hsa-miR-1827
- hsa-miR-25-3p
- hsa-miR-6077
- hsa-miR-32-5p
- hsa-miR-4325
- hsa-miR-2467-3p
- hsa-miR-103a-3p
- hsa-miR-4773
- hsa-miR-3681-3p
- hsa-miR-4722-5p
- hsa-miR-7703
- hsa-miR-4695-5p
- hsa-miR-5693
- hsa-miR-409-3p
- hsa-miR-493-5p
- hsa-miR-6838-5p
- hsa-miR-6895-5p
- hsa-miR-3915
- hsa-miR-382-5p
- hsa-miR-4755-3p
- hsa-miR-6808-5p
- hsa-miR-558
- hsa-miR-650
- hsa-miR-16-5p
- hsa-miR-130a-5p
- hsa-miR-4703-5p
- hsa-miR-95-5p
- hsa-miR-3160-3p
- hsa-miR-30d-5p
- hsa-miR-30b-3p
- hsa-miR-653-5p
- hsa-miR-92a-3p
- hsa-miR-665
- hsa-miR-8485
- hsa-miR-424-5p
- hsa-miR-488-3p
- hsa-miR-6511a-5p
- hsa-miR-3689a-3p
- hsa-miR-6780a-5p
- hsa-miR-4269
- hsa-miR-218-5p
- hsa-miR-6840-3p
- hsa-miR-25-5p
- hsa-miR-767-5p
- hsa-miR-497-5p
- hsa-miR-4487
- hsa-miR-4751
- hsa-miR-3689b-3p
- hsa-miR-615-3p
- hsa-miR-4257
- hsa-miR-137-3p
- hsa-miR-24-3p
- hsa-miR-4768-3p
- hsa-miR-7106-5p
- hsa-miR-223-5p
- hsa-miR-6893-5p
